cAMP biosynthetic process
Danio rerio, Gene Ontology annotations

The chemical reactions and pathways resulting in the formation of the nucleotide cAMP (cyclic AMP, adenosine 3',5'-cyclophosphate).

Identifier: GO:0006171
Synonyms: 3',5' cAMP biosynthesis; 3',5' cAMP biosynthetic process; 3',5'-cAMP biosynthesis; 3',5'-cAMP biosynthetic process; adenosine 3',5'-cyclophosphate biosynthesis; adenosine 3',5'-cyclophosphate biosynthetic process
Parent terms: is a purine ribonucleotide biosynthetic process; is a cyclic nucleotide biosynthetic process; is a cAMP metabolic process
Aspect: biological process
Evidence codes: IBA biological aspect of ancestor; IEA electronic annotation

Genes annotated directly (1):
- adcy9a (adenylate cyclase 9a): involved in, IBA

Genes annotated directly: involved in, IEA; IBA (7):
- adcy2a (adenylate cyclase 2a)
- adcy2b (adenylate cyclase 2b (brain))
- adcy6a (adenylate cyclase 6a)
- adcy6b (adenylate cyclase 6b)
- adcy7 (adenylate cyclase 7)
- si:ch211-132f19.7 (si:ch211-132f19.7)
- si:dkey-206f10.1 (si:dkey-206f10.1)

Genes annotated directly: involved in, IEA (5):
- adcy1b (adenylate cyclase 1b)
- adcy5 (adenylate cyclase 5)
- adcy3a (adenylate cyclase 3a)
- si:cabz01112025.1 (si:cabz01112025.1)
- adcy3b (adenylate cyclase 3b)
